Organism: Homo sapiens
Source: Harmonizome dataset GO Biological Process Annotations 2023
Set type: biological process
Association: gene-biological process associations from curated gene annotations
Measurement: association by literature curation

Genes (32):
VEGFA, ERRFI1, CHP1, RAD50, TOM1L1, NLRP12, IMPACT, GPNMB, PDGFB, DDX3X, ENPP1, CALM2, INS, PDGFD, ENG, NBN, PDGFC, ADIPOQ, MRE11, TESK1, RAP2A, EPHA7, PDGFA, RAP2C, MVP,
TAOK2, CALM1, NEK10, CNOT12, RASSF2, CALM3, MOB1B

Set: regulation of protein autophosphorylation
Any process that modulates the frequency, rate or extent of addition of the phosphorylation by a protein of one or more of its own residues. (Gene Ontology, GO_0031952)
Link: http://amigo.geneontology.org/amigo/term/GO_0031952
